GO term: cellular response to calcium ion starvation
Species: Canis lupus familiaris
Database: Gene Ontology annotations
Description: Any process that results in a change in state or activity of a cell (in terms of movement, secretion, enzyme production, gene expression, etc.) as a result of deprivation of calcium ions.
Identifier: GO:0072732
Synonyms: cellular response to calcium starvation
Parent terms: is a cellular response to starvation
Aspect: biological process
Evidence codes: IEA electronic annotation; ISS sequence or structural similarity

Genes annotated directly (4):
- MICU1 (mitochondrial calcium uptake 1): involved in, IEA
- SMDT1 (single-pass membrane protein with aspartate rich tail 1): involved in, IEA
- MCU (mitochondrial calcium uniporter): involved in, IEA
- ALB (albumin): involved in, ISS
